Organism: Homo sapiens
Source: miEAA, miRTarBase mature

microRNAs (33):
hsa-miR-877-3p, hsa-miR-6824-3p, hsa-miR-450b-5p, hsa-miR-4659b-3p, hsa-miR-7111-3p, hsa-miR-330-5p, hsa-miR-504-3p, hsa-miR-153-5p, hsa-miR-4659a-3p, hsa-miR-6764-3p, hsa-miR-335-5p, hsa-miR-3191-5p, hsa-miR-4778-3p, hsa-miR-557, hsa-miR-3680-3p, hsa-miR-1-3p, hsa-miR-298, hsa-miR-6881-3p, hsa-miR-122-5p, hsa-miR-129-5p, hsa-miR-216b-5p, hsa-miR-507, hsa-miR-326, hsa-miR-6780a-3p, hsa-miR-627-3p,
hsa-miR-1250-3p, hsa-miR-516b-5p, hsa-miR-3658, hsa-miR-6875-3p, hsa-miR-382-3p, hsa-miR-518c-5p, hsa-miR-124-3p, hsa-miR-4670-3p

microRNA set: RBM47
